Organism: Homo sapiens
Source: Harmonizome dataset GO Biological Process Annotations 2023
Set type: biological process
Association: gene-biological process associations from curated gene annotations
Measurement: association by literature curation

Genes (61):
NDUFV1 NDUFB3 NDUFS6 NDUFA8 NDUFA7 ATP5F1EP2 NDUFC1 NDUFB7 NDUFB10 ATP5MK ATP5F1C NDUFB2 NDUFS3 NDUFA6 ATP5F1B VPS9D1 ATP5MGL NDUFB11 NDUFS4 NDUFB9 ATP5PB NDUFS2 NDUFB5 NDUFB6 ATP5MG
ATP5MF ATP5PF NDUFS7 ATP5F1A NDUFA11 NDUFA9 NDUFA3 SDHA NDUFA1 NDUFS1 NDUFV3 NDUFV2 NDUFB8 NDUFB1 ATP5ME ATP5F1D ATP5F1E SDHD NDUFB4 ATP5MJ NDUFS8 NDUFS5 ATP5PO ATP5PD ATP5MC2
NDUFA13 SDHC NDUFA12 NDUFA10 NDUFAB1 ATP5MC3 NDUFA2 NDUFA5 NDUFC2 SDHB ATP5MC1

Set: proton motive force-driven ATP synthesis
The transport of protons across a membrane to generate an electrochemical gradient (proton-motive force) that powers ATP synthesis. (Gene Ontology, GO_0015986)
Link: http://amigo.geneontology.org/amigo/term/GO_0015986
